C5orf66-AS1
Homo sapiens, Enrichr library lncHUB lncRNA Co-Expression

Set type: genes whose expression correlates most with the named gene across public RNA-seq samples
Resource: https://amp.pharm.mssm.edu/lnchub/

Genes (100):
KRT78, CRCT1, SACK1C, EVPL, RNF223, PGLYRP3, TTC22, USH1G, ZNF750, SPINK7, SPRR1A, IL1RN, NCCRP1, S100A8, DSG3, GBP6, MAL, GRHL1, CYSRT1, RHOV, TMPRSS11A, PITX1, VSIG10L, A2ML1, IL20RB,
SCEL, CRNN, SPRR2A, TMPRSS11F, S100A9, SPRR3, TMPRSS11B, SERPINB13, PRSS27, IL36A, RAET1E, PKP3, TRIM29, PPL, FABP12, GNA15, HSPB1, CRYBG2, TTC9, RARG, CAPNS2, EMP1, NIBAN2, KRT13, CIMAP2,
TGM1, SPINK5, GJB5, LYLDT1, EPHX3, TGM3, SLURP1, CSTB, RHCG, LYPD3, ZNF185, CNFN, MXD1, DTX2, RNF225, TMPRSS11D, REEP4, CXCR2, SFN, KRT5, RAPGEFL1, RNF222, TRIM7, TMEM154, S100A16,
SULT2B1, MAB21L4, S100A14, PERP, RAET1L, ALOX12, ANXA1, KLK13, DENND2C, CERS3, GRHL3, FAM25A, C6orf132, CSTA, ALG1L1P, PLEKHN1, TMPRSS11E, TMEM40, MUC21, ENDOU, KRT4, DSC3, BARX2, CAPN14, SERPINB2
